GO term: demethylation
Species: Arabidopsis thaliana
Database: Gene Ontology annotations
Description: The process of removing one or more methyl groups from a molecule.
Identifier: GO:0070988
Parent terms: is a metabolic process
Child terms with annotated genes: oxidative demethylation (4)
Aspect: biological process
Evidence codes: IDA direct assay; IEA electronic annotation

Genes annotated directly (2):
- AT2G17970 (2-oxoglutarate (2OG) and Fe(II)-dependent oxygenase superfamily protein): involved in, IDA PMID:28923956
- TRM9: involved in, IEA

Further genes annotated to more specific terms (4):
- AT1G11780 (oxidoreductase, 2OG-Fe(II) oxygenase family protein)
- AT3G14140 (2-oxoglutarate-dependent dioxygenase family protein)
- AT3G14160 (2-oxoglutarate-dependent dioxygenase family protein)
- AT5G01780 (2-oxoglutarate-dependent dioxygenase family protein)
